# SOX10 (SRY-box transcription factor 10)

Organism: Homo sapiens
Source: ChEA3 tissue library, circulatory
Content: genes co-expressed with the factor in samples of this tissue

Co-expressed genes (299):
DNM1P51, TRIM55, BMPR1AP1, CSPG4P12, RNF115, MYO18B, CPEB4, SRL, NRXN1, KIF1A, NRAP, MPPED2, STYXL2, RP11-26C10.1, RP11-482L11.1, IGSF9B, RP11-108A14.2, ACTC1, PPARGC1A, TCL1A, GALNT17, MYPN, CMTM5, RP11-174O3.3, TRIM63,
MAB21L4, RP11-8L18.2, KLHL31, HEYL, HMCN2, PALM2AKAP2, FHIP1A, RP11-56H7.2, RBPMS2, PDK4, TNNT3, LONRF2, JPH1, CSRP3, MYOT, ZNF750, SMPX, MCF2L, ACTN2, GLP2R, PRKAA2, KIF21A, ATP2A2, SORCS1, RAB21,
AKAP13, GLP1R, RP11-8L18.3, CTD-2146O16.1, POPDC1, RNF150, COBL, LARGE1, CRYAB, CACNA1C, CSPG4P11, TRIM54, CTNND2, ADRB3, NPY6RP, MYBPC3, ABRA, RBFOX1, MB, ESRRG, COL6A6, CCDC83, KLF9, GRIK3, RP11-315D13.1,
KCNIP2, RYR2, KLHL40, KLHL41, SYT2, FAM151A, MYL4, OTUD1, DCUN1D2, RP11-415I12.2, PDE7A, CTNNA3, RP11-317F20.2, C5orf47, NDRG2, KCNQ1, TNNT2, ZNF106, SORBS1, RP11-287J9.1, SLCO5A1, OBSCN, C8orf34, PCDH9, ENPEP,
PGAM2, L3MBTL4, ST8SIA5, FILIP1, XIRP1, SCN7A, USP2, DIP2C-AS1, SYNM, RP11-119H12.3, EGF, RHEBP3, NEBL, AC007618.3, PLCXD3, FXYD2, RGS6, GS1-115G20.2, SLC25A27, ADPRHL1, ANO5, EGLN3, HSPB7, TLL2, RGSL1,
PDE4DIP, PMP2, APOLD1, GPR17, FNIP2, GAS7, ATP8A2P2, PLCL2, RETREG1, GAREM1, PCDH20, NEXN, MYOM3, SLC5A1, PDZD2, ACOT11, MESTP1, FABP3, ARHGAP5, XIRP2, AKAP6, RP11-882I15.1, DNAJA4, HIPK3, PDLIM5,
TPO, CNTNAP2, STX19, CASQ2, ZNF536, UNC45B, RP4-533D7.3, PPP1R12B, PIP5K1B, STOX2, POPDC2, WNK1, CASZ1, RP11-1060J15.3, RP11-18B3.2, KCNJ4, CDK18, RPL7L1P2, RPL36AP33, TTN, KLHL24, LPL, TAC4, UBR3, RPS20P22,
APOBEC2, TRDN, ASB4, AC004076.7, ANK2, YBX2, ABCC5, MITF, SOX6, DPY19L2P2, WNK2, PRIMA1, TLCD4, PLA2G5, BTBD18, RP4-730D4.1, SPTB, AL137164.1, PRSS48, AP000350.6, SLMAP, MSI2, NECAB1, ERBB4, GFRA1,
AL133244.1, QRFPR, RP11-701H24.9, TMED11P, RGMA, DGKD, PGM5, SLC25A4, PKP2, AKAP19, DLG2, STRN, CYB5R5, RP1-37M3.8, TMOD1, UGT1A7, RP11-1007J8.1, AACSP1, OPHN1, RP11-453N18.1, LRRTM2, DES, AC024560.3, RP11-795J1.2, GAB1,
RP11-541H12.1, DMD, CD180, SIK1, VPS13D, MTND1P21, ACSS3, GRIA1, CCDC160, NMRK2, CMYA5, MUC20, HRC, TMEM116, PLEKHA5, SMIM9, ARHGAP10, CYP46A1, CCDC150P1, ARHGAP26, MRPS33P2, MTRFR, REEP1, REDIC1, PPM1L,
COL28A1, ZNF529, PLN, MYOZ2, STARD9, CKMT2, USP54, PPP1R1C, MPP3, RP11-456J20.2, ANKLE1, LCLAT1, C4BPB, TPRXL, AP002962.1, RBM24, FYB2, ATP10B, JPH2, CYP2J2, LMOD2, PLP1, TBX20, SZT2, DTNA,
PROX1, CSPG4P10, AC005105.2, PCDHA4, RP11-2H8.4, SPARCL1, RP11-47I22.4, MEIS2, RP1-145M24.1, RP11-95P2.4, NANOGP4, KCNV1, VNN3P, PPP1R9A, LINC02898, SEMA6A, UBE2QL1, WEE1, SPRY1, RP11-30P21.2, RDH16, NXNL2, ZNF154, CRY2
